GAMG
Homo sapiens, Harmonizome dataset CCLE Cell Line Gene Mutation Profiles

Human glioblastoma cell line. (BRENDA Tissue and Enzyme Source Ontology, BTO_0004860)

Set type: cell line
Association: gene-cell line associations by mutation of gene in cell line
Measurement: gene mutation by hybrid capture sequencing

Genes (62):
FBXW7, MAML2, MKRN3, AAK1, NR1H2, WNK2, PAX3, GUCY2C, ILK, ADAM17, DOCK3, MAML3, EIF4E, EDN1, TP53, AKAP12, EPHA7, ADAMTS18, TTN, NIN, EPHA5, RECQL4, PTPRD, STK31, ITPR2,
RAPGEF2, FLI1, MET, SMARCA4, PRKDC, DST, CLTCL1, ADAM28, HDAC4, NFKB1, MCM3AP-AS1, GRIA3, DNAH8, MAP3K1, TMEM123, FBN1, PIK3C2G, SIK2, MYLK, TRIM33, MEF2A, CREB3L2, KSR2, SHH, LRRK2,
SBDS, KMT2C, NOTCH2, NPM1, ARHGDIB, NCAM1, PGR, FGFR3, TNRC6B, VEGFC, PDE4DIP, ARID1A
